46, XY Disorders of Sex Development
Homo sapiens, DisGeNET, all sources

UMLS: C2751824
Class: Disease or Syndrome

Score 0.3 or more (3):
NR5A1 LHCGR CYP11A1

Score 0.1 to 0.3 (3):
- AR (androgen receptor)
- HSD17B3 (hydroxysteroid 17-beta dehydrogenase 3)
- SRD5A2 (steroid 5 alpha-reductase 2)

Score below 0.1, mostly text-mined (23):
- SOX9 (SRY-box transcription factor 9)
- MAMLD1 (mastermind like domain containing 1)
- HSD17B7 (hydroxysteroid 17-beta dehydrogenase 7)
- GART (phosphoribosylglycinamide formyltransferase, phosphoribosylglycinamide synthetase, phosphoribosylaminoimidazole synthetase)
- MAP3K1 (mitogen-activated protein kinase kinase kinase 1)
- SRY (sex determining region Y)
- PAICS (phosphoribosylaminoimidazole carboxylase and phosphoribosylaminoimidazolesuccinocarboxamide synthase)
- DHRS11 (dehydrogenase/reductase 11)
- HSD17B13 (hydroxysteroid 17-beta dehydrogenase 13)
- AKR1C4 (aldo-keto reductase family 1 member C4)
- CYB5A (cytochrome b5 type A)
- EMX2 (empty spiracles homeobox 2)
- ESR2 (estrogen receptor 2)
- TLX1 (T cell leukemia homeobox 1)
- POMC (proopiomelanocortin)
- BRD2 (bromodomain containing 2)
- WT1 (WT1 transcription factor)
- SF1 (splicing factor 1)
- ZFPM2 (zinc finger protein, FOG family member 2)
- SOX8 (SRY-box transcription factor 8)
- SAMD9 (sterile alpha motif domain containing 9)
- DHX37 (DEAH-box helicase 37)
- CBX2 (chromobox 2)
